# srebf2

Organism: Homo sapiens
Source: Harmonizome dataset GeneRIF Biological Term Annotations
Set type: biological term
Association: gene-biological term associations from literature-supported statements describing functions of genes
Measurement: association by literature curation

sterol regulatory element binding transcription factor 2. This gene encodes a member of the a ubiquitously expressed transcription factor that controls cholesterol homeostasis by regulating transcription of sterol-regulated genes. The encoded protein contains a basic helix-loop-helix-leucine zipper (bHLH-Zip) domain and binds the sterol regulatory element 1 motif. Alternate splicing results in multiple transcript variants. [provided by RefSeq, Jul 2013] (NCBI Entrez Gene Database, 6721)

Genes (3):
SCAP, SREBF2, XRCC6
